spermatogenic failure 61
Homo sapiens, GenCC gene-disease validity submissions

Identifier: MONDO:0030507

Genes (1):
- STAG3 (STAG3 cohesin complex component): limited (autosomal recessive, Labcorp Genetics (formerly Invitae)) PMID:250762 PMID:251480; strong (autosomal recessive, PanelApp Australia) PMID:24597867 PMID:26059840
